Gene class: Elevated expression in Neutrophils (cell type group) (part 1 of 3)
Species: Homo sapiens
Database: Human Protein Atlas

Genes (1447):
- GLIPR1: (cell type enhanced, 336.2 nCPM)
- KCNJ15: (group enriched, 2664.8 nCPM)
- PHF21A: (cell type enriched, 3250.4 nCPM)
- MOB3A: (cell type enhanced, 495.9 nCPM)
- ST3GAL2: (cell type enhanced, 371.6 nCPM)
- CARD8: (cell type enhanced, 385.4 nCPM)
- PFKFB3: (cell type enriched, 3062.7 nCPM)
- RNF149: (cell type enriched, 6808.1 nCPM)
- IL18R1: (group enriched, 3312.5 nCPM)
- PREX1: (cell type enriched, 2623.3 nCPM)
- MAPK14: (group enriched, 2779.7 nCPM)
- GPR65: (cell type enhanced, 241.0 nCPM)
- VNN2: (cell type enriched, 2013.2 nCPM)
- MXD1: (group enriched, 4650.7 nCPM)
- PLPPR2: (cell type enhanced, 85.7 nCPM)
- PGD: (cell type enhanced, 928.6 nCPM)
- SRPK2: (group enriched, 2230.6 nCPM)
- LILRA2: (group enriched, 39.9 nCPM)
- TRAF3IP3 (TRAF3 interacting protein 3): (cell type enhanced, 326.2 nCPM)
- PARPBP (PARP1 binding protein): (cell type enhanced, 72.0 nCPM)
- SRPK1 (SRSF protein kinase 1): (cell type enhanced, 2212.5 nCPM)
- RAB33B: (cell type enhanced, 107.4 nCPM)
- IFITM2: (cell type enriched, 3450.7 nCPM)
- PARP9: (cell type enhanced, 165.1 nCPM)
- ANLN (anillin, actin binding protein): (cell type enhanced, 134.9 nCPM)
- CCR1: (cell type enhanced, 62.8 nCPM)
- MPP7: (cell type enhanced, 655.5 nCPM)
- TENM1: (cell type enhanced, 1060.0 nCPM)
- DNAJC25-GNG10: (cell type enhanced, 15.8 nCPM)
- GK: (cell type enriched, 3826.9 nCPM)
- COP1: (cell type enriched, 2757.8 nCPM)
- TARP: (cell type enhanced, 35.7 nCPM)
- TOMM40L (translocase of outer mitochondrial membrane 40 like): (cell type enhanced, 27.4 nCPM)
- BCL2L15: (cell type enhanced, 75.0 nCPM)
- MS4A3: (group enriched, 28.8 nCPM)
- LY96: (group enriched, 598.2 nCPM)
- PIAS1: (cell type enhanced, 1663.1 nCPM)
- STEAP4: (cell type enhanced, 826.0 nCPM)
- STK38: (cell type enhanced, 601.2 nCPM)
- CAPZA1 (capping actin protein of muscle Z-line subunit alpha 1): (cell type enhanced, 1339.1 nCPM)
- TREM1: (cell type enriched, 1521.3 nCPM)
- TNFRSF10C: (cell type enriched, 209.4 nCPM)
- TPX2: (cell type enhanced, 112.3 nCPM)
- ABTB1: (group enriched, 610.9 nCPM)
- JAK3: (cell type enriched, 437.0 nCPM)
- SAMD4B: (cell type enhanced, 364.4 nCPM)
- CDC123: (cell type enhanced, 605.5 nCPM)
- P2RY13: (group enriched, 414.2 nCPM)
- CGAS: (cell type enhanced, 109.3 nCPM)
- VAV1: (cell type enhanced, 912.5 nCPM)
- TMCC3: (cell type enhanced, 1848.4 nCPM)
- MMP8: (cell type enriched, 2301.1 nCPM)
- OPA3 (outer mitochondrial membrane lipid metabolism regulator OPA3): (cell type enhanced, 210.7 nCPM)
- CCL3L3 (C-C motif chemokine ligand 3 like 3): (group enriched, 5.3 nCPM)
- JAK2 (Janus kinase 2): (cell type enhanced, 666.3 nCPM)
- TALDO1: (cell type enhanced, 1218.3 nCPM)
- NFYA: (cell type enhanced, 180.9 nCPM)
- DEDD2: (cell type enhanced, 173.9 nCPM)
- C10orf105: (cell type enhanced, 22.9 nCPM)
- MIER1: (cell type enhanced, 673.1 nCPM)
- PSTPIP1: (group enriched, 130.1 nCPM)
- GPAT4: (cell type enhanced, 249.7 nCPM)
- INKA2: (cell type enhanced, 163.3 nCPM)
- KIF4A: (cell type enhanced, 53.6 nCPM)
- ERLIN1: (cell type enhanced, 215.5 nCPM)
- PDE2A: (cell type enhanced, 114.1 nCPM)
- CNN2: (cell type enhanced, 590.0 nCPM)
- NSUN7: (cell type enhanced, 275.2 nCPM)
- SIGLEC12: (cell type enhanced, 1.8 nCPM)
- MCEMP1: (cell type enriched, 82.5 nCPM)
- REL: (cell type enhanced, 1082.3 nCPM)
- ARG1: (group enriched, 1426.7 nCPM)
- MEFV: (cell type enriched, 286.6 nCPM)
- LYST: (cell type enhanced, 1674.5 nCPM)
- RPH3A: (group enriched, 244.9 nCPM)
- SORL1: (group enriched, 4912.5 nCPM)
- QKI: (cell type enhanced, 3082.4 nCPM)
- RIN3 (Ras and Rab interactor 3): (cell type enhanced, 626.6 nCPM)
- SAMD8: (cell type enhanced, 400.5 nCPM)
- XKR5: (cell type enriched, 3.7 nCPM)
- RCSD1: (cell type enhanced, 377.2 nCPM)
- PILRA: (cell type enriched, 1383.0 nCPM)
- PLAUR: (cell type enhanced, 7137.8 nCPM)
- NFIL3: (cell type enhanced, 1247.3 nCPM)
- QPCT: (group enriched, 459.8 nCPM)
- AZU1: (group enriched, 473.3 nCPM)
- NOD2: (cell type enhanced, 58.2 nCPM)
- ABHD5: (cell type enhanced, 2098.3 nCPM)
- CCDC69: (cell type enhanced, 348.3 nCPM)
- ASAP1: (cell type enhanced, 2937.3 nCPM)
- CBL: (cell type enhanced, 711.6 nCPM)
- SNRK: (cell type enhanced, 827.5 nCPM)
- AFF2: (cell type enhanced, 659.3 nCPM)
- SSH2: (cell type enriched, 5621.6 nCPM)
- VSTM1: (group enriched, 40.2 nCPM)
- SERPINB10: (cell type enriched, 132.0 nCPM)
- MOSPD2: (cell type enhanced, 205.8 nCPM)
- CCDC125: (cell type enhanced, 73.5 nCPM)
- ARID5A: (cell type enhanced, 220.3 nCPM)
- ST6GALNAC3: (cell type enhanced, 3519.9 nCPM)
- CDC42SE1: (cell type enhanced, 679.9 nCPM)
- MTMR3 (myotubularin related protein 3): (cell type enriched, 2562.2 nCPM)
- BRAF (B-Raf proto-oncogene, serine/threonine kinase): (cell type enhanced, 2034.3 nCPM)
- PLB1: (group enriched, 337.0 nCPM)
- USP32: (cell type enriched, 2854.3 nCPM)
- OTULINL: (cell type enhanced, 295.9 nCPM)
- NRBF2: (cell type enhanced, 544.3 nCPM)
- ANKRD44: (cell type enhanced, 1924.8 nCPM)
- EIF4E3: (cell type enhanced, 13.2 nCPM)
- TMEM154: (cell type enhanced, 1233.5 nCPM)
- NAV3: (cell type enhanced, 1803.9 nCPM)
- IL13RA1: (cell type enhanced, 443.5 nCPM)
- CYRIA: (cell type enhanced, 940.2 nCPM)
- CD48: (cell type enhanced, 294.5 nCPM)
- LCP2: (cell type enriched, 3948.6 nCPM)
- XRCC4: (cell type enhanced, 289.5 nCPM)
- RAB21: (cell type enhanced, 766.5 nCPM)
- IGSF6: (group enriched, 371.6 nCPM)
- CHST11: (cell type enhanced, 1587.5 nCPM)
- CD101: (cell type enhanced, 25.3 nCPM)
- ARAP1: (group enriched, 515.8 nCPM)
- RAB5A: (cell type enhanced, 548.4 nCPM)
- FCGR3B: (cell type enriched, 41.4 nCPM)
- SKAP2: (cell type enhanced, 2041.6 nCPM)
- SEMA4D (semaphorin 4D): (cell type enhanced, 756.5 nCPM)
- CD177: (group enriched, 751.5 nCPM)
- XKR8: (cell type enhanced, 34.5 nCPM)
- ELANE: (group enriched, 524.5 nCPM)
- RTF2: (cell type enriched, 563.4 nCPM)
- PPP1CB: (cell type enhanced, 973.8 nCPM)
- IL1R2: (cell type enriched, 17940.8 nCPM)
- UBE2R2: (cell type enhanced, 1721.8 nCPM)
- SLC45A4: (cell type enhanced, 831.4 nCPM)
- CDA: (cell type enhanced, 882.5 nCPM)
- GAS7: (cell type enhanced, 740.1 nCPM)
- AZIN1: (cell type enhanced, 990.2 nCPM)
- LBR: (group enriched, 852.9 nCPM)
- POLQ: (cell type enhanced, 109.8 nCPM)
- NUP58: (cell type enhanced, 626.4 nCPM)
- TNFAIP2: (cell type enhanced, 442.2 nCPM)
- PTX3: (cell type enhanced, 185.4 nCPM)
- ANKRD34B: (group enriched, 80.7 nCPM)
- NFYC (nuclear transcription factor Y subunit gamma): (cell type enhanced, 364.8 nCPM)
- MAPKAPK2: (cell type enhanced, 1055.9 nCPM)
- BAZ1A: (cell type enhanced, 2072.2 nCPM)
- RNASE3: (group enriched, 283.9 nCPM)
- GRAMD1A: (cell type enriched, 679.5 nCPM)
- CSF2RB: (cell type enriched, 511.0 nCPM)
- ARSG (arylsulfatase G): (cell type enhanced, 286.9 nCPM)
- IL10RA: (cell type enhanced, 206.8 nCPM)
- GATAD2A: (cell type enhanced, 615.8 nCPM)
- ALOX5AP: (cell type enriched, 3928.7 nCPM)
- MAST3: (cell type enriched, 378.5 nCPM)
- RBM23 (RNA binding motif protein 23): (cell type enhanced, 381.5 nCPM)
- KIAA0232: (cell type enhanced, 929.5 nCPM)
- FHIP1B: (cell type enhanced, 138.0 nCPM)
- RASSF3: (cell type enhanced, 1471.0 nCPM)
- IKZF1: (cell type enhanced, 1672.8 nCPM)
- MEF2D: (cell type enhanced, 258.6 nCPM)
- RAP1A: (cell type enhanced, 1211.2 nCPM)
- CFAP58: (cell type enhanced, 50.5 nCPM)
- ENPP4: (cell type enhanced, 151.9 nCPM)
- SPNS3 (SPNS lysolipid transporter 3, sphingosine-1-phosphate (putative)): (cell type enhanced, 57.6 nCPM)
- RAB19: (cell type enriched, 57.6 nCPM)
- GALNT14: (cell type enhanced, 248.7 nCPM)
- CPD: (cell type enriched, 3285.9 nCPM)
- ZNF646: (cell type enhanced, 34.0 nCPM)
- DOCK4: (cell type enhanced, 3894.0 nCPM)
- SMG7: (cell type enhanced, 428.7 nCPM)
- SIRPA: (cell type enhanced, 800.7 nCPM)
- PFKFB4: (cell type enhanced, 248.6 nCPM)
- SLA: (cell type enriched, 1982.6 nCPM)
- MIDN: (cell type enhanced, 749.2 nCPM)
- ZNF586: (cell type enhanced, 308.7 nCPM)
- SPRY3: (cell type enhanced, 202.8 nCPM)
- OTOP1: (cell type enhanced, 4.0 nCPM)
- RP2: (cell type enhanced, 524.8 nCPM)
- IRF2: (cell type enhanced, 377.5 nCPM)
- IL1B: (cell type enhanced, 2506.4 nCPM)
- SH2D3C: (cell type enhanced, 320.1 nCPM)
- DGCR2: (cell type enhanced, 231.2 nCPM)
- RNASEL: (cell type enhanced, 50.0 nCPM)
- ITGAX: (cell type enhanced, 1628.0 nCPM)
- CHIT1: (group enriched, 257.0 nCPM)
- RNASE2: (group enriched, 591.6 nCPM)
- ATAD2: (cell type enhanced, 319.9 nCPM)
- PDE1B (phosphodiesterase 1B): (cell type enhanced, 32.4 nCPM)
- USP10: (cell type enhanced, 577.7 nCPM)
- C16orf54: (cell type enhanced, 137.7 nCPM)
- CHD7: (cell type enhanced, 491.3 nCPM)
- DNAH17: (cell type enhanced, 94.8 nCPM)
- STAT6: (cell type enhanced, 342.6 nCPM)
- N4BP1: (cell type enriched, 2433.8 nCPM)
- ANKRD18A: (cell type enhanced, 212.3 nCPM)
- TLR5: (cell type enhanced, 253.1 nCPM)
- ANKRD13A: (cell type enhanced, 571.7 nCPM)
- SMCHD1 (structural maintenance of chromosomes flexible hinge domain containing 1): (cell type enriched, 6076.2 nCPM)
- RASA2 (RAS p21 protein activator 2): (cell type enhanced, 1229.0 nCPM)
- PPP1R12A: (cell type enhanced, 2038.0 nCPM)
- CCDC93: (cell type enhanced, 258.0 nCPM)
- ZNF394: (cell type enhanced, 273.3 nCPM)
- OSBPL2 (oxysterol binding protein like 2): (cell type enhanced, 257.4 nCPM)
- EDEM1: (cell type enhanced, 202.0 nCPM)
- IFI16: (cell type enhanced, 683.1 nCPM)
- CST7: (cell type enhanced, 1190.7 nCPM)
- MAP1LC3B: (cell type enhanced, 1133.5 nCPM)
- TCIRG1: (cell type enhanced, 169.0 nCPM)
- PTBP3: (cell type enhanced, 996.2 nCPM)
- CUX1: (cell type enhanced, 2269.5 nCPM)
- ANXA3: (cell type enhanced, 1295.8 nCPM)
- SLC9A8: (cell type enriched, 957.5 nCPM)
- ADGRE5: (cell type enhanced, 1296.2 nCPM)
- DIAPH2 (diaphanous related formin 2): (cell type enhanced, 1785.7 nCPM)
- PRAM1 (PML-RARA regulated adaptor molecule 1): (group enriched, 397.3 nCPM)
- KDM6A: (cell type enhanced, 1305.9 nCPM)
- ADD3: (cell type enhanced, 898.0 nCPM)
- PTBP2: (cell type enhanced, 754.6 nCPM)
- RAF1: (cell type enhanced, 859.1 nCPM)
- CASC3: (cell type enhanced, 229.7 nCPM)
- VSIR: (cell type enhanced, 1249.4 nCPM)
- USP3: (cell type enhanced, 1742.1 nCPM)
- KPNA1: (cell type enhanced, 418.1 nCPM)
- TLR2: (cell type enriched, 3164.5 nCPM)
- DDIAS: (cell type enhanced, 30.5 nCPM)
- SIRPB1: (cell type enriched, 11.2 nCPM)
- ENSG00000288681: (cell type enriched, 119.3 nCPM)
- ZNF319: (cell type enhanced, 19.7 nCPM)
- UBE2B: (cell type enhanced, 1754.2 nCPM)
- CIRSR: (cell type enhanced, 583.9 nCPM)
- USP4: (cell type enhanced, 497.8 nCPM)
- NFE2L2: (cell type enhanced, 2257.6 nCPM)
- SYK: (cell type enhanced, 1148.4 nCPM)
- BOD1L1: (cell type enhanced, 912.9 nCPM)
- TPK1: (cell type enhanced, 739.0 nCPM)
- TBL1X: (cell type enhanced, 1835.5 nCPM)
- KMT2D: (cell type enhanced, 88.6 nCPM)
- CPNE3: (cell type enhanced, 968.8 nCPM)
- AOAH (acyloxyacyl hydrolase): (cell type enhanced, 1296.5 nCPM)
- CPNE2: (cell type enhanced, 99.5 nCPM)
- TNFAIP8: (cell type enhanced, 2117.5 nCPM)
- VPS9D1: (cell type enhanced, 193.3 nCPM)
- TARM1: (cell type enriched, 3.7 nCPM)
- EXTL3: (cell type enhanced, 225.4 nCPM)
- SOD2: (cell type enhanced, 12523.7 nCPM)
- CEBPE (CCAAT enhancer binding protein epsilon): (cell type enriched, 94.0 nCPM)
- RPGR: (cell type enhanced, 273.4 nCPM)
- SAMSN1: (cell type enriched, 14700.2 nCPM)
- IL4R: (cell type enhanced, 757.8 nCPM)
- RASSF2: (cell type enhanced, 1212.7 nCPM)
- KREMEN1: (cell type enhanced, 501.1 nCPM)
- YPEL3: (cell type enhanced, 1044.8 nCPM)
- PLEKHO2: (cell type enhanced, 1.6 nCPM)
- KCNAB2: (cell type enhanced, 239.4 nCPM)
- MBP: (group enriched, 1795.8 nCPM)
- PICALM: (cell type enhanced, 4206.8 nCPM)
- CDC42EP3 (CDC42 effector protein 3): (cell type enhanced, 1010.4 nCPM)
- STOM: (cell type enhanced, 1252.5 nCPM)
- GABPB1 (GA binding protein transcription factor subunit beta 1): (cell type enhanced, 276.2 nCPM)
- FBXL5: (cell type enriched, 1809.9 nCPM)
- TMEM131L: (cell type enhanced, 623.6 nCPM)
- GSK3B: (cell type enhanced, 760.9 nCPM)
- ITGB2: (cell type enhanced, 726.1 nCPM)
- NLRP12: (cell type enriched, 292.0 nCPM)
- TACC3: (cell type enhanced, 186.2 nCPM)
- CEBPB (CCAAT enhancer binding protein beta): (cell type enhanced, 2591.5 nCPM)
- ATP6V0D1: (cell type enhanced, 666.7 nCPM)
- SIPA1L2: (cell type enhanced, 1155.9 nCPM)
- RAB1A: (cell type enhanced, 2120.8 nCPM)
- BTN2A1: (cell type enhanced, 86.4 nCPM)
- PHF12: (cell type enriched, 343.8 nCPM)
- GNB1: (cell type enhanced, 1581.2 nCPM)
- ZNF143: (cell type enhanced, 183.3 nCPM)
- RAB3D: (cell type enhanced, 76.7 nCPM)
- PRRT4: (group enriched, 22.3 nCPM)
- CACUL1: (cell type enhanced, 525.2 nCPM)
- CAP1: (cell type enhanced, 1953.7 nCPM)
- NBN: (group enriched, 854.9 nCPM)
- ELF1: (cell type enhanced, 1903.9 nCPM)
- PABPC1L: (cell type enhanced, 89.0 nCPM)
- AGO4: (cell type enhanced, 795.0 nCPM)
- MLKL: (cell type enhanced, 118.8 nCPM)
- TECPR2: (cell type enriched, 1480.6 nCPM)
- CKAP4: (cell type enhanced, 656.3 nCPM)
- ATP6V1C1 (ATPase H+ transporting V1 subunit C1): (cell type enhanced, 539.1 nCPM)
- KLHL15: (cell type enhanced, 164.4 nCPM)
- FMNL1: (cell type enriched, 834.5 nCPM)
- PTPN6: (cell type enhanced, 360.9 nCPM)
- FBXW7: (cell type enhanced, 1270.6 nCPM)
- CDKN2D: (cell type enhanced, 560.8 nCPM)
- TYK2: (cell type enhanced, 141.2 nCPM)
- C11orf21: (cell type enhanced, 53.1 nCPM)
- CLEC4D: (cell type enriched, 200.7 nCPM)
- ATP2B1: (cell type enhanced, 2144.2 nCPM)
- BIN2 (bridging integrator 2): (cell type enhanced, 547.9 nCPM)
- PIK3AP1: (cell type enhanced, 962.8 nCPM)
- CLEC12A: (group enriched, 806.3 nCPM)
- SH3GLB1: (cell type enhanced, 1166.1 nCPM)
- RCOR1: (cell type enhanced, 998.0 nCPM)
- HCAR3: (cell type enhanced, 145.6 nCPM)
- MYD88: (cell type enhanced, 255.1 nCPM)
- ELOVL3: (cell type enhanced, 4.9 nCPM)
- ANP32A: (cell type enriched, 1468.4 nCPM)
- ANO10: (cell type enhanced, 715.2 nCPM)
- PRKD2: (cell type enhanced, 196.7 nCPM)
- FFAR2: (cell type enriched, 314.1 nCPM)
- KLHL2: (cell type enriched, 2386.3 nCPM)
- OTUD5: (cell type enhanced, 214.7 nCPM)
- ADAM17: (cell type enhanced, 898.2 nCPM)
- LINC02218: (group enriched, 25.3 nCPM)
- FRAT1: (cell type enhanced, 91.4 nCPM)
- TRMO: (cell type enhanced, 152.4 nCPM)
- CHUK: (cell type enhanced, 140.6 nCPM)
- CHSY1: (cell type enhanced, 633.7 nCPM)
- PPP3CA (protein phosphatase 3 catalytic subunit alpha): (cell type enhanced, 2460.1 nCPM)
- CREB5: (cell type enhanced, 2648.5 nCPM)
- OOSP3: (cell type enhanced, 10.0 nCPM)
- IRS2: (cell type enriched, 2931.5 nCPM)
- DENND1C: (cell type enhanced, 51.8 nCPM)
- FAS: (cell type enhanced, 161.2 nCPM)
- RAB20: (cell type enhanced, 421.2 nCPM)
- HPSE: (cell type enhanced, 150.3 nCPM)
- GRK2: (cell type enhanced, 262.3 nCPM)
- ORC1: (cell type enhanced, 30.1 nCPM)
- EHD1: (group enriched, 1042.5 nCPM)
- AGPS: (cell type enhanced, 517.0 nCPM)
- PHC2: (cell type enhanced, 897.2 nCPM)
- CDCA7L: (cell type enhanced, 180.9 nCPM)
- TREML2: (cell type enhanced, 75.3 nCPM)
- ZNFX1: (cell type enhanced, 311.2 nCPM)
- NBPF26: (cell type enhanced, 72.7 nCPM)
- CCPG1: (cell type enhanced, 139.8 nCPM)
- AQP9: (cell type enriched, 8994.7 nCPM)
- QTMAN (queuosine-tRNA mannosyltransferase): (cell type enhanced, 1273.3 nCPM)
- APAF1: (cell type enhanced, 499.2 nCPM)
- PROK2 (prokineticin 2): (cell type enriched, 1546.6 nCPM)
- ELOVL5: (cell type enhanced, 1048.2 nCPM)
- MADCAM1 (mucosal vascular addressin cell adhesion molecule 1): (cell type enhanced, 23.6 nCPM)
- ZNF438 (zinc finger protein 438): (cell type enriched, 1433.6 nCPM)
- EMILIN2: (cell type enhanced, 204.9 nCPM)
- KAT6A: (cell type enhanced, 1366.8 nCPM)
- MFN2: (cell type enhanced, 256.3 nCPM)
- HAPSTR1: (group enriched, 369.7 nCPM)
- SGTB: (cell type enhanced, 113.8 nCPM)
- PTAFR: (cell type enhanced, 466.0 nCPM)
- CHD2: (cell type enhanced, 1760.5 nCPM)
- AHCTF1: (cell type enhanced, 616.1 nCPM)
- NCF2: (cell type enriched, 1818.7 nCPM)
- GTPBP1: (cell type enriched, 719.6 nCPM)
- LRP10: (cell type enhanced, 677.4 nCPM)
- VMP1: (cell type enriched, 5581.6 nCPM)
- GPR132 (G protein-coupled receptor 132): (cell type enhanced, 346.3 nCPM)
- STK17B: (cell type enhanced, 3217.0 nCPM)
- TNFAIP3: (cell type enhanced, 5955.9 nCPM)
- ENSG00000267618: (cell type enhanced, 1.4 nCPM)
- MAEA: (cell type enhanced, 282.7 nCPM)
- SLC16A6: (cell type enhanced, 158.9 nCPM)
- GPCPD1: (cell type enhanced, 1542.2 nCPM)
- SH2B2: (group enriched, 205.4 nCPM)
- CD53: (cell type enhanced, 2135.3 nCPM)
- UNC13D: (cell type enhanced, 230.6 nCPM)
- MXD3: (cell type enhanced, 76.3 nCPM)
- RASAL3 (RAS protein activator like 3): (cell type enhanced, 64.6 nCPM)
- PRR13: (cell type enhanced, 49.7 nCPM)
- RBM47: (cell type enhanced, 4921.4 nCPM)
- RFLNB: (cell type enhanced, 10.3 nCPM)
- TNFRSF1B: (cell type enhanced, 1140.2 nCPM)
- FOLR3: (cell type enriched, 185.8 nCPM)
- CREBBP: (cell type enriched, 1399.6 nCPM)
- KIF18B: (cell type enhanced, 27.4 nCPM)
- EDEM3: (cell type enhanced, 506.1 nCPM)
- TNFSF8: (cell type enhanced, 79.3 nCPM)
- HELZ2: (cell type enhanced, 58.2 nCPM)
- NEDD9: (cell type enriched, 3925.4 nCPM)
- SLC16A3: (cell type enhanced, 849.6 nCPM)
- SLC6A6: (cell type enhanced, 1043.7 nCPM)
- SPAST: (cell type enhanced, 212.9 nCPM)
- ENSG00000289281: (cell type enhanced, 1.5 nCPM)
- PNRC1: (cell type enhanced, 2907.7 nCPM)
- PATL1: (cell type enhanced, 192.7 nCPM)
- CXCL8: (cell type enhanced, 6690.9 nCPM)
- KDM1B: (cell type enhanced, 290.4 nCPM)
- CYTIP: (cell type enhanced, 1793.3 nCPM)
- HIVEP1: (cell type enhanced, 713.8 nCPM)
- TOR1AIP1: (cell type enhanced, 288.8 nCPM)
- RNF24: (cell type enriched, 2568.5 nCPM)
- MYO9B: (cell type enhanced, 1066.9 nCPM)
- LILRA1: (group enriched, 4.3 nCPM)
- HSD17B11: (cell type enhanced, 173.7 nCPM)
- RGL4: (cell type enriched, 327.0 nCPM)
- BRI3: (cell type enhanced, 1041.9 nCPM)
- R3HDM4: (cell type enhanced, 604.2 nCPM)
- ARFGEF1: (cell type enhanced, 1700.8 nCPM)
- RILPL2: (cell type enriched, 3537.8 nCPM)
- TRIM21: (cell type enhanced, 35.7 nCPM)
- WDFY3: (cell type enriched, 3004.7 nCPM)
- MAP2K1: (cell type enhanced, 799.4 nCPM)
- MAP2K3: (cell type enhanced, 734.1 nCPM)
- GYG1: (group enriched, 608.9 nCPM)
- WWC3: (cell type enhanced, 224.9 nCPM)
- ARL11: (cell type enhanced, 123.6 nCPM)
- ARRB2: (cell type enhanced, 933.6 nCPM)
- ZBTB37: (cell type enhanced, 89.8 nCPM)
- CPPED1: (cell type enriched, 1636.4 nCPM)
- CNEP1R1: (cell type enhanced, 87.8 nCPM)
- MCTP1: (cell type enhanced, 5168.8 nCPM)
- DGAT2 (diacylglycerol O-acyltransferase 2): (group enriched, 399.2 nCPM)
- DTL: (cell type enhanced, 77.7 nCPM)
- VCPIP1: (cell type enhanced, 161.8 nCPM)
- ENSG00000254979: (cell type enhanced, 7.0 nCPM)
- GNS: (cell type enhanced, 406.7 nCPM)
- IGF1R (insulin like growth factor 1 receptor): (cell type enhanced, 2488.0 nCPM)
- ENSG00000269711: (cell type enriched, 16.9 nCPM)
- KDM4B: (cell type enhanced, 748.1 nCPM)
- NIPBL: (cell type enhanced, 1263.5 nCPM)
- MAN2B1: (cell type enhanced, 70.2 nCPM)
- CTSS: (cell type enhanced, 1729.7 nCPM)
- BRIP1: (cell type enhanced, 194.5 nCPM)
- SHISA5: (cell type enhanced, 365.3 nCPM)
- PKNOX1: (cell type enhanced, 191.5 nCPM)
- GPSM3: (cell type enhanced, 16.5 nCPM)
- IL18RAP (interleukin 18 receptor accessory protein): (cell type enriched, 912.1 nCPM)
- PARP4: (cell type enhanced, 656.7 nCPM)
- FRY: (cell type enhanced, 1013.6 nCPM)
- SLC15A4: (cell type enhanced, 390.8 nCPM)
- FOXO3: (cell type enhanced, 3966.7 nCPM)
- TAAR1: (group enriched, 6.4 nCPM)
- MECP2: (cell type enhanced, 604.9 nCPM)
- ATP13A3: (cell type enhanced, 2082.6 nCPM)
- ST8SIA4: (cell type enhanced, 717.5 nCPM)
- CEACAM1: (cell type enhanced, 472.9 nCPM)
- PPP4R2: (cell type enriched, 1114.2 nCPM)
- SMPDL3B: (cell type enhanced, 87.3 nCPM)
- PLBD1: (cell type enhanced, 1093.6 nCPM)
- PTGS2: (cell type enhanced, 1508.5 nCPM)
- SECTM1: (cell type enhanced, 134.1 nCPM)
- JAML: (cell type enhanced, 649.0 nCPM)
- VPS13B: (cell type enhanced, 1252.2 nCPM)
- SLC15A3: (cell type enhanced, 238.4 nCPM)
- ATP2A3: (cell type enhanced, 344.8 nCPM)
- MBOAT7: (cell type enhanced, 67.9 nCPM)
- KLF7: (cell type enhanced, 979.7 nCPM)
- TDRD9 (tudor domain containing 9): (cell type enhanced, 412.6 nCPM)
- CSNK1D: (group enriched, 605.0 nCPM)
- LAT2 (linker for activation of T cells family member 2): (cell type enhanced, 352.2 nCPM)
- ZNF276: (cell type enhanced, 94.5 nCPM)
- HPCAL1: (cell type enhanced, 665.5 nCPM)
- ACSL3: (cell type enhanced, 778.1 nCPM)
- KDM6B: (cell type enhanced, 857.5 nCPM)
- SIGLEC14: (group enriched, 8.9 nCPM)
- TRAF3: (cell type enhanced, 582.3 nCPM)
- BAZ2B: (cell type enhanced, 1302.6 nCPM)
- S100A12: (cell type enriched, 6920.4 nCPM)
- VNN1: (cell type enriched, 1036.7 nCPM)
- LINGO3: (cell type enhanced, 68.6 nCPM)
- TFE3: (cell type enhanced, 187.6 nCPM)
- ARB2A: (cell type enhanced, 1725.7 nCPM)
- NRDC: (cell type enhanced, 1166.3 nCPM)
- SMAP2: (cell type enriched, 4946.2 nCPM)
- IRAK3: (cell type enriched, 9249.9 nCPM)
- RNF10: (cell type enhanced, 596.2 nCPM)
- LNPK: (cell type enhanced, 339.9 nCPM)
- CASP10: (cell type enhanced, 125.5 nCPM)
- OGFRL1: (cell type enhanced, 316.0 nCPM)
- MAML3: (cell type enhanced, 2834.2 nCPM)
- GNAQ: (cell type enhanced, 3046.1 nCPM)
- NCAPD2: (cell type enhanced, 126.5 nCPM)
- KATNBL1: (cell type enhanced, 1075.4 nCPM)
- SLC44A2: (cell type enhanced, 356.3 nCPM)
- MT1B (metallothionein 1B): (cell type enhanced, 8.5 nCPM)
- SHKBP1: (cell type enriched, 511.4 nCPM)
- FAR1 (fatty acyl-CoA reductase 1): (cell type enhanced, 682.9 nCPM)
- FCAR: (group enriched, 20.0 nCPM)
- LACRT: (group enriched, 52.5 nCPM)
- KDM7A: (cell type enhanced, 627.1 nCPM)
- SLCO3A1: (cell type enhanced, 2014.7 nCPM)
- LIN7A: (cell type enhanced, 714.1 nCPM)
- SEMA6B: (cell type enhanced, 55.7 nCPM)
- CASP5: (cell type enhanced, 80.5 nCPM)
- PDE4B: (cell type enhanced, 3699.4 nCPM)
- SHISAL2A: (cell type enhanced, 34.2 nCPM)
- S1PR4: (cell type enriched, 290.9 nCPM)
- CENPK: (cell type enhanced, 116.2 nCPM)
- CTDP1: (cell type enhanced, 147.6 nCPM)
- EHBP1L1: (cell type enhanced, 171.9 nCPM)
- ZDHHC20: (cell type enhanced, 1413.4 nCPM)
